# sdc-1 (C2H2-type domain-containing protein;Zinc finger protein sdc-1)

Organism: Caenorhabditis elegans
Source: TransmiR v3, ChIP-seq

Level 1: binding at a predicted promoter (11):
- cel-mir-1819
- cel-mir-2212
- cel-mir-2221
- cel-mir-230
- cel-mir-239a
- cel-mir-248
- cel-mir-249
- cel-mir-51
- cel-mir-52
- cel-mir-73
- cel-mir-74
